# Natural killer T(NKT) cell, Kidney

Organism: Homo sapiens
Source: CellMarker 2.0
Tissue: Kidney
Condition: normal

Marker genes (15):
- CD3D (CD3 delta subunit of T-cell receptor complex): experiment (PMID 32754283)
- CD3E (CD3 epsilon subunit of T-cell receptor complex): experiment (PMID 34795664)
- CD3G (CD3 gamma subunit of T-cell receptor complex): review (PMID 34843404)
- CD8A (CD8 subunit alpha): experiment (PMID 34795664)
- CTSW (cathepsin W): review (PMID 34843404)
- CXCR6 (C-X-C motif chemokine receptor 6): review (PMID 34843404)
- GIMAP3P (GTPase, IMAP family member 3 pseudogene): review (PMID 34843404)
- GIMAP4 (GTPase, IMAP family member 4): review (PMID 34843404)
- GNLY (granulysin): experiment (PMID 32754283)
- HCST (hematopoietic cell signal transducer): review (PMID 34843404)
- IL7R (interleukin 7 receptor): experiment (PMID 34795664)
- LTB (lymphotoxin beta): review (PMID 34843404)
- Ly6c2: review (PMID 34843404)
- NKG7 (natural killer cell granule protein 7): review (PMID 34843404)
- TMSB10 (thymosin beta 10): review (PMID 34843404)

Papers: Single-cell analysis reveals immune landscape in kidneys of patients with chronic transplant rejection. Theranostics 2020 (PMID 32754283) | Integrative Omics Analysis Unravels Microvascular Inflammation-Related Pathways in Kidney Allograft Biopsies. Frontiers in immunology 2021 (PMID 34795664) | How Many Cell Types Are in the Kidney and What Do They Do. Annual review of physiology 2021 (PMID 34843404)
